Hypertelorism
Rattus norvegicus, Rat Genome Database disease ontology annotations

Abnormal increase in the interorbital distance due to overdevelopment of the lesser wings of the sphenoid.

Identifier: DOID:9003133
Synonyms: Hypertelorisms
Parent terms: is a Craniofacial Abnormalities
Child terms with annotated genes: Barber-Say syndrome (1); hyperphosphatasia with impaired intellectual development syndrome 1 (3); Opitz GBBB syndrome (1); frontonasal dysplasia 1 (1); frontonasal dysplasia 2 (1); frontonasal dysplasia 3 (1); Teebi hypertelorism syndrome (3); syndactyly-telecanthus-anogenital and renal malformations syndrome (1); Roberts syndrome (1); De Hauwere syndrome (2); Gillessen-Kaesbach-Nishimura Dysplasia (1); Marles Greenberg Persaud Syndrome (1); Hypospadias, Hypertelorism, Upper Lid Coloboma, and Mixed-Type Hearing Loss (1); Hamamy Syndrome (1); Schwartz-Lelek Syndrome (1); INTELLECTUAL DEVELOPMENTAL DISORDER WITH HYPERTELORISM AND DISTINCTIVE FACIES (1)
Evidence codes: ISO sequence orthology

Genes annotated directly (213):
- Acadm: ISO from ClinVar PMID:11346377
- Acan: ISO from ClinVar PMID:25741868
- Actg1: ISO from ClinVar PMID:25741868
- Actl6a: ISO from ClinVar PMID:25741868
- Adamts3: ISO from ClinVar PMID:30450763
- Adnp: ISO from ClinVar PMID:25741868
- Aff3: ISO from ClinVar PMID:25741868
- Afg2a: ISO from ClinVar PMID:25741868
- Ago2: ISO from ClinVar PMID:25741868
- Alg8: ISO from ClinVar PMID:23806237
- Alx4: ISO from ClinVar PMID:19692347
- Amer1: ISO from ClinVar PMID:19079258
- Amotl1: ISO from ClinVar PMID:25741868
- Ankrd11: ISO from ClinVar PMID:25413698
- Apc: ISO from ClinVar PMID:17963004
- Arfgef1: ISO from ClinVar PMID:25741868
- Arid1a: ISO from ClinVar PMID:25741868
- Arid1b: ISO from ClinVar PMID:17576681
- Arid2: ISO from ClinVar PMID:25741868
- Armc9: ISO from ClinVar PMID:25741868
- Arsa: ISO from ClinVar PMID:10477432
- Arvcf: ISO from ClinVar PMID:25741868
- Asxl1: ISO from ClinVar PMID:25741868
- Asxl2 (ASXL transcriptional regulator 2): ISO from ClinVar PMID:27693232
- Asxl3: ISO from ClinVar PMID:25741868
- Atad3a: ISO from ClinVar PMID:33023636
- Atp5f1a: ISO from ClinVar PMID:23599390
- Atrx: ISO from ClinVar PMID:10632111
- Auts2 (activator of transcription and developmental regulator AUTS2): ISO from ClinVar PMID:25741868
- B9d1: ISO from ClinVar PMID:17576681
- Bptf: ISO from ClinVar PMID:28942966
- Cacna1a: ISO from ClinVar PMID:11439943
- Camk2d: ISO from ClinVar PMID:25741868
- Cc2d2a: ISO from ClinVar PMID:16199547
- Cdk13: ISO from ClinVar PMID:25741868
- Cemip2: ISO from ClinVar PMID:25741868
- Cep120: ISO from ClinVar PMID:25251415
- Cep290: ISO from ClinVar PMID:25741868
- Cftr: ISO from ClinVar PMID:25741868
- Chd3: ISO from ClinVar PMID:25741868
- Chd4: ISO from ClinVar PMID:25741868
- Chd7: ISO from ClinVar PMID:16169932
- Chd8: ISO from ClinVar PMID:25741868
- Chrnb2: ISO from ClinVar PMID:28492532
- Cic: ISO from ClinVar PMID:25741868
- Cited2: ISO from ClinVar PMID:25741868
- Clcn4: ISO from ClinVar PMID:25741868
- Cntnap1: ISO from ClinVar PMID:25741868
- Col11a1: ISO from ClinVar PMID:10486316
- Col12a1: ISO from ClinVar PMID:16199547
- Col1a1: ISO from ClinVar PMID:25741868
- Col3a1: ISO from ClinVar PMID:25741868
- Col4a1: ISO from ClinVar PMID:25741868
- Col4a2: ISO from ClinVar PMID:25741868
- Col5a1: ISO from ClinVar PMID:25741868
- Commd8: ISO from ClinVar PMID:25741868
- Coq8a: ISO from ClinVar PMID:25741868
- Cplane1: ISO from ClinVar PMID:25741868
- Crebbp: ISO from ClinVar PMID:25741868
- Csnk2a1: ISO from ClinVar PMID:27048600
- Ctnnb1 (catenin beta 1): ISO from ClinVar PMID:22142829
- Ddx3x: ISO from ClinVar PMID:22722829
- Dhx30: ISO from ClinVar PMID:25741868
- Dhx36: ISO from ClinVar PMID:25741868
- Dlg4: ISO from ClinVar PMID:25741868
- Dync1h1: ISO from ClinVar PMID:25741868
- Dyrk1a (dual specificity tyrosine phosphorylation regulated kinase 1A): ISO from ClinVar PMID:25944381
- Echs1: ISO from ClinVar PMID:25741868
- Eed: ISO from ClinVar PMID:25741868
- Efnb1: ISO from ClinVar; ISO from CTD PMID:15166289
- Ehmt1: ISO from ClinVar PMID:25741868
- Emc1: ISO from ClinVar PMID:25741868
- Ep300: ISO from ClinVar PMID:25741868
- Erf: ISO from ClinVar PMID:25741868
- Fat4: ISO from ClinVar PMID:25741868
- Fbn1: ISO from ClinVar PMID:25741868
- Fbn2: ISO from ClinVar PMID:28492532
- Fgd1: ISO from ClinVar PMID:14560308
- Fgfr2: ISO from ClinVar PMID:10067911
- Fgfr3: ISO from ClinVar PMID:10053006
- Flnb: ISO from ClinVar PMID:16752402
- Foxc1: ISO PMID:17653043
- Foxg1: ISO from ClinVar PMID:25741868
- Foxp1: ISO from ClinVar PMID:28492532
- Frem1: ISO from ClinVar PMID:25741868
- Frem2: ISO from ClinVar PMID:25741868
- Frmpd4 (FERM and PDZ domain containing 4): ISO from ClinVar PMID:25741868
- Gabra3: ISO from ClinVar PMID:27572814
- Gabrg2: ISO from ClinVar PMID:22539854
- Gatad2b: ISO from ClinVar PMID:25741868
- Gjb2: ISO from ClinVar PMID:10204859
- Gli2: ISO from ClinVar PMID:25741868
- Gli3 (GLI family zinc finger 3): ISO from ClinVar PMID:25606469
- Gnas: ISO from ClinVar PMID:10980525
- Grin2b: ISO from ClinVar PMID:25741868
- H3f3a: ISO from ClinVar PMID:25741868
- Hdac2: ISO from ClinVar PMID:11302704
- Iars2: ISO from ClinVar PMID:25741868
- Itpr1: ISO from ClinVar PMID:10664581
- Kansl1: ISO from ClinVar PMID:24056718
- Kat6b (lysine acetyltransferase 6B): ISO from ClinVar PMID:22077973
- Kcna2: ISO from ClinVar PMID:26648591
- Kcnj2: ISO from ClinVar PMID:12148092
- Kcnt1: ISO from ClinVar PMID:25741868
- Kdm1a: ISO from ClinVar PMID:25741868
- Kidins220: ISO from ClinVar PMID:25741868
- Kif11: ISO from ClinVar PMID:25741868
- Kif1a (kinesin family member 1A): ISO from ClinVar PMID:25265257
- Kif7: ISO from ClinVar PMID:19666503
- Klhl7: ISO from ClinVar PMID:25741868
- Kmt2a (lysine methyltransferase 2A): ISO from ClinVar PMID:25741868
- Kmt2c: ISO from ClinVar PMID:25741868
- Kmt2d (lysine methyltransferase 2D): ISO from ClinVar PMID:20711175
- Kras: ISO from ClinVar PMID:25741868
- L1cam (L1 cell adhesion molecule): ISO from ClinVar PMID:10797421
- Lins1 (lines homolog 1): ISO from ClinVar PMID:25741868
- Lrba: ISO from ClinVar PMID:25741868
- Lrp2: ISO from ClinVar PMID:25158045
- Ltbp1 (latent transforming growth factor beta binding protein 1): ISO from ClinVar PMID:25741868
- Ltbp4: ISO from ClinVar PMID:25741868
- Lztr1: ISO from ClinVar PMID:24362817
- Maf: ISO from ClinVar PMID:25741868
- Magel2: ISO from ClinVar PMID:25473036
- Map2k2: ISO from ClinVar PMID:17366577
- Map3k7: ISO from ClinVar PMID:25741868
- Mapk1: ISO from ClinVar PMID:25741868
- Mecp2 (methyl CpG binding protein 2): ISO from ClinVar PMID:25741868
- Med12: ISO from ClinVar PMID:25741868
- Med13: ISO from ClinVar PMID:25741868
- Med13l: ISO from ClinVar PMID:25741868
- Mid1: ISO from ClinVar PMID:25741868
- Mnx1: ISO from ClinVar PMID:25741868
- Myo15a: ISO from ClinVar PMID:21917145
- Myo1e: ISO from ClinVar PMID:28492532
- Myo7a: ISO from ClinVar PMID:25741868
- Myt1l (myelin transcription factor 1-like): ISO from ClinVar PMID:25741868
- Nalcn: ISO from ClinVar PMID:25683120
- Nexmif: ISO from ClinVar PMID:25741868
- Nf1: ISO from ClinVar PMID:10712197
- Nog: ISO from ClinVar PMID:16532400
- Notch2: ISO from ClinVar PMID:21378985
- Nr5a1: ISO from ClinVar PMID:25741868
- Nsd1: ISO from ClinVar PMID:12464997
- Nus1: ISO from ClinVar PMID:25741868
- Obsl1: ISO from ClinVar PMID:25741868
- Pacs1: ISO from ClinVar PMID:25741868
- Pah: ISO from ClinVar PMID:10479481
- Pak3 (p21 (RAC1) activated kinase 3): ISO from ClinVar PMID:25741868
- Pax3: ISO from ClinVar PMID:1347148
- Pax8: ISO from ClinVar PMID:25741868
- Pigl: ISO from ClinVar PMID:25741868
- Pign: ISO from ClinVar PMID:17576681
- Pik3ca (phosphatidylinositol-4,5-bisphosphate 3-kinase, catalytic subunit alpha): ISO from ClinVar PMID:23946963
- Pmpca: ISO from ClinVar PMID:25741868
- Pogz: ISO from ClinVar PMID:25741868
- Psmc5: ISO from ClinVar PMID:25741868
- Ptch1: ISO from ClinVar PMID:25637381
- Ptpn11: ISO from ClinVar PMID:11704759
- Rab5c: ISO from ClinVar PMID:25741868
- Rac3: ISO from ClinVar PMID:25741868
- Rad51: ISO from ClinVar PMID:15908697
- Raf1: ISO from ClinVar PMID:17603482
- Rbbp5: ISO from ClinVar PMID:25741868
- Rit1: ISO from ClinVar PMID:24033266
- Rnu6atac: ISO from ClinVar PMID:25741868
- Rps6ka3: ISO from ClinVar PMID:10094187
- Rras2: ISO from ClinVar PMID:17656362
- Rsf1 (remodeling and spacing factor 1): ISO from ClinVar PMID:25741868
- Rybp: ISO from ClinVar PMID:25741868
- Sacs: ISO from ClinVar PMID:18465152
- Sall1: ISO from ClinVar PMID:28492532
- Satb2: ISO from ClinVar PMID:25533962
- Scaper: ISO from ClinVar PMID:25741868
- Scn1a: ISO from ClinVar PMID:25741868
- Setd5: ISO from ClinVar PMID:25741868
- Sh3bp2: ISO from ClinVar PMID:28492532
- Sim1: ISO from ClinVar PMID:25741868
- Sin3a: ISO from ClinVar PMID:17576681
- Ski: ISO from ClinVar PMID:19114989
- Slc12a6: ISO from ClinVar PMID:12368912
- Slc52a3: ISO from ClinVar PMID:21512156
- Smad3: ISO from ClinVar PMID:25741868
- Smarca2: ISO from ClinVar PMID:25533962
- Smarcal1: ISO from ClinVar PMID:25741868
- Snap25: ISO from ClinVar PMID:25741868
- Son: ISO from ClinVar PMID:25741868
- Sos1: ISO from ClinVar PMID:16267129
- Sox6: ISO from ClinVar PMID:25741868
- Spop: ISO from ClinVar PMID:25741868
- Sptbn1: ISO from ClinVar PMID:25741868
- Stag2: ISO from ClinVar PMID:28492532
- Tbck: ISO from ClinVar PMID:25741868
- Tcf12: ISO from ClinVar PMID:25741868
- Tcf20: ISO from ClinVar PMID:25741868
- Tcf4: ISO from ClinVar PMID:16199547
- Tfap2a: ISO from ClinVar PMID:21204207
- Tfap2b: ISO from ClinVar PMID:10802654
- Tgfb3: ISO from ClinVar PMID:25741868
- Tgfbr2: ISO from ClinVar PMID:25741868
- Ticam1: ISO from ClinVar PMID:25741868
- Tlk2: ISO from ClinVar PMID:25741868
- Traf7: ISO from ClinVar PMID:25741868
- Trio: ISO from ClinVar PMID:25741868
- Trpm4: ISO from ClinVar PMID:21887725
- Trps1: ISO from ClinVar PMID:24648374
- Ttn: ISO from ClinVar PMID:25741868
- Tubb5: ISO from ClinVar PMID:25741868
- Twist1: ISO from ClinVar PMID:10649491
- Ube3b: ISO from ClinVar PMID:23687348
- Upf1: ISO from ClinVar PMID:25741868
- Usp9x: ISO from ClinVar PMID:25741868
- Vars2: ISO from ClinVar PMID:12345
- Wdr20: ISO from ClinVar PMID:25741868

Genes annotated directly: ISO from ClinVar (39):
- Myh10 (myosin heavy chain 10)
- Ror2 (receptor tyrosine kinase-like orphan receptor 2)
- Fgfr1 (Fibroblast growth factor receptor 1)
- Puf60 (poly-U binding splicing factor 60)
- Ctcf (CCCTC-binding factor)
- Samd9 (sterile alpha motif domain containing 9)
- Kat6a (lysine acetyltransferase 6A)
- Msto1 (misato mitochondrial distribution and morphology regulator 1)
- Adgrg1 (adhesion G protein-coupled receptor G1)
- Npr2 (natriuretic peptide receptor 2)
- Aff2 (ALF transcription elongation factor 2)
- Shh (sonic hedgehog signaling molecule)
- Dscam (DS cell adhesion molecule)
- Camk2a (calcium/calmodulin-dependent protein kinase II alpha)
- Kmt2b (lysine methyltransferase 2B)
- Porcn (porcupine O-acyltransferase)
- Aspm (assembly factor for spindle microtubules)
- Herc2 (HECT and RLD domain containing E3 ubiquitin protein ligase 2)
- Brwd3 (bromodomain and WD repeat domain containing 3)
- Rac1 (Rac family small GTPase 1)
- Flna (filamin A)
- Pcdh19 (protocadherin 19)
- Kmt5b (lysine methyltransferase 5B)
- Kcnq2 (potassium voltage-gated channel subfamily Q member 2)
- Arx (aristaless related homeobox)
- Ube2a (ubiquitin-conjugating enzyme E2A)
- Snrnp200 (small nuclear ribonucleoprotein U5 subunit 200)
- Wdr45 (WD repeat domain 45)
- Myrf (myelin regulatory factor)
- Taf1 (TATA-box binding protein associated factor 1)
- Gdi1 (GDP dissociation inhibitor 1)
- Actb (actin, beta)
- Dvl1 (dishevelled segment polarity protein 1)
- Ccnd2 (cyclin D2)
- Nfia (nuclear factor I/A)
- Mycn (MYCN proto-oncogene, bHLH transcription factor)
- Il1rapl1 (interleukin 1 receptor accessory protein-like 1)
- Senp7 (SUMO specific peptidase 7)
- Ints1 (integrator complex subunit 1)

Further genes annotated to more specific terms (14):
- Irx5 (iroquois homeobox 5)
- Esco2 (establishment of sister chromatid cohesion N-acetyltransferase 2)
- Pitx2 (paired-like homeodomain 2)
- Cdh11 (cadherin 11)
- Alx3 (ALX homeobox 3)
- Specc1l (sperm antigen with calponin homology and coiled-coil domains 1-like)
- Gja1 (gap junction protein, alpha 1)
- Ccnk (cyclin K)
- Alx1 (ALX homeobox 1)
- Twist2 (twist family bHLH transcription factor 2)
- Alg9 (ALG9, alpha-1,2-mannosyltransferase)
- Ccnq (cyclin Q)
- Pigv (phosphatidylinositol glycan anchor biosynthesis, class V)
- Pgap2 (post-GPI attachment to proteins 2)
